inviable elongated mononucleate aseptate cell with cell cycle arrest in mitotic metaphase
Schizosaccharomyces pombe, PomBase single-locus phenotype annotations

A cell morphology phenotype in which a vegetative cell is inviable contains one nucleus, has no septum, is elongated, and progression through the mitotic cell cycle is arrested in mitotic metaphase.

Identifier: FYPO:0005321
Synonyms: elongated inviable mononucleate aseptate cell with mitotic cell cycle arrest in metaphase during vegetative growth; elongated inviable mononucleate aseptate vegetative cell with cell cycle arrest in mitotic metaphase; inviable elongated mononucleate aseptate vegetative cell arrested in metaphase; inviable elongated mononucleate aseptate vegetative cell with cell cycle arrest in metaphase during mitotic cell cycle; inviable elongated mononucleate aseptate vegetative cell with cell cycle arrest in mitotic metaphase; inviable elongated mononucleate aseptate vegetative cell with mitotic cell cycle arrest in metaphase
Parent terms: is a abnormal cell cycle arrest in mitotic metaphase; is a inviable elongated mononucleate aseptate cell with cell cycle arrest in mitotic M phase

Genes whose perturbation gives this phenotype (1):
- cut23 (anaphase-promoting complex TPR lobe subcomplex subunit Apc8): cut23-P (amino_acid_mutation, Not assayed or wild type, microscopy) PMID:11777938
